Transcription factor: Kansl1 (KAT8 regulatory NSL complex subunit 1)
Organism: Mus musculus
Source: TFLink, small- and large-scale evidence (part 1 of 2)

Targets (4121):
Polr1h, Odf2l, Amn1, Psme3, Rex1bd, Pikfyve, Kctd13, Heatr5b, Prkar2b, Ppil4, Dars2, Gm28557, Wdr53, Ppig, Zfp46, Eif4a3, Actr1b, Slc39a13, Them4, Sumf2, Med17, Zfp507, Mfap1a, Cct4, Acad10,
Tfcp2, Cul9, Pex11a, Tm2d1, Nrde2, Itgav, Mypop, Emc1, Selenoh, Alg12, Gpatch1, Aup1, Pdcd7, Rnf26, Rufy1, Snx8, Ern1, Alkbh3, Mri1, Dhx40, Cttnbp2nl, Smcr8, Trappc6b, Axin1, Kif4,
Gga3, Hps4, Abcg2, Zranb1, Zbtb8os, Zer1, Nup43, Gm5617, Zfyve16, Ndufb5, Mtx3, Mynn, Map3k12, Abca16, Fam222b, Ap1g1, Slc38a10, Xrcc4, Kdm5c, Rab30, Lin52, Lztfl1, Recql, Efhc1, Disp2,
Nop9, Hdhd2, Ddx46, Klhl32, Gcfc2, Bad, Vti1b, Tmppe, Gemin2, Lyar, Eif3a, Coq5, Atp6v1b2, Eif2s3y, Irak1bp1, Naa35, Proser1, Spag9, Ndufb9, Antkmt, Ggcx, Tmem126a, Smyd3, Serac1, Uevld,
Mrm3, Trir, Pip5k1a, Slc67a2, Zfp64, Zfp709, Psmd12, Mettl23, Nsfl1c, Tmed9, Mccc2, Arl5b, Mapda, Prkg2, U2af1l4, Mau2, Hikeshi, Yeats4, Gtf2a1, Trmt44, Fbh1, Rps25, Ccdc170, Brca2, Rnf166,
Eif3c, Vps26a, Wdr24, 9530068E07Rik, Nfxl1, Larp4, Tbc1d20, Tsnax, Chchd6, Frg1, Sema4b, Odad4, Atp6v0e2, Galk2, Pex12, Rrn3, Cdipt, Wdpcp, Tcof1, Fastkd2, Pgk1, Tnpo3, Sco2, Ssr3, Tsen15,
Cdc45, Mtif2, Zcwpw1, Uqcrh, Dnajc7, Akap1, Washc2, Zmym1, Rbm15, Mlst8, Gatb, Cdk12, Miga2, Tbcd, Sem1, Fitm2, Trp53, Ralbp1, Aktip, Rnf216, Csnk1d, Ppm1a, Psmb1, Ccdc107, Zkscan4,
Smyd5, Dars1, Mrps16, Dhx34, Eif3g, Akap13, Manbal, Lrwd1, CN725425, Sult6b1, Usp14, Wdr5b, Cactin, Ppat, Epn1, Dnali1, Ap4e1, Rars2, Ice1, Nsun6, Gcc2, Psmg1, Tcte2, Nosip, Ahcyl1,
Mettl25b, Nol12, Gpatch3, Atp5pf, Morn5, Nbr1, Itgb1bp1, Stx8, Tnfrsf9, Neurl4, Ptpa, Slc39a11, Nsrp1, Acbd5, Parp6, Oxa1l, Ccdc93, Rdh14, Zmym6, Tef, Slf1, Hnrnpab, Bysl, Polr2c, Capn15,
Mgat1, Med6, Cbr1, Zfp988, Zfp879, Btbd9, Ascc2, Cog1, Zfp174, Pigl, Tdp2, Ywhae, Hacl1, Repin1, Rps24, Sec61a2, Dcp1a, Dffb, Polg2, Atp5f1c, Rpl19, Dhx30, Pam, Pabpc6, Gtf3c4,
Asphd2, Cyc1, Poldip2, Wdr7, Fbxl18, Gskip, Myl4, Fpgt, Wars1, Eed, Katnip, Stpg2, Wdr45, Nfatc3, Mapk9, Dhrs13, Lrif1, Ccnc, Ferry3, Ddx56, Gm20458, Cep170, Zfp160, Kif9, Tmem138,
Tcn2, Ddit3, Slc39a9, Pdcd2, Bbs1, Cox8a, Bud31, Ptbp1, Fdft1, Vps33a, St13, Rraga, Sco1, Snx16, Ube2d3, Rpap1, Nol11, Copz1, Ccdc71, Slc35b3, Kif21b, Slc25a51, Zfp292, Eif3i, Pcid2,
Fbxw7, Cfap57, Matr3, Srr, Higd1a, Drg1, Zfp628, Tma7, Pten, Trnau1ap, Crat, Elp2, Bptf, Slc35a3, Cyp51, Snapc4, Itpkc, Med29, Smarcc1, Gucd1, Vps35l, Smg6, Ap2b1, Tmem126b, Polg,
Papolb, Pms1, Atxn3, Pcgf3, Tmcc1, Tcf3, Lsm5, Galns, Fbxw2, Ormdl3, Mrpl55, Ppp1r7, Snrnp200, Slc35b2, Osgepl1, Usp36, Hoxa7, Naf1, Cox18, Ccar2, Spint1, Ptpn23, Bud13, Foxj3, Nlrp14,
Pnkd, Nrbf2, Lmf1, Abcb8, Ndc80, Snx5, Epg5, Map2k5, Qrich1, Sec31a, Tnks2, Exosc1, Eif5, Pyroxd1, Prpf38a, Ptgr2, Zcchc9, Uxs1, Ppil2, Zfp958, Zkscan8, Tbc1d7, Ppid, Rbm26, Lrrfip2,
Slc33a2, Rpl36, Chd1l, Rcbtb1, Zfp329, Abce1, Cdhr4, Trappc9, Wdr46, Uqcc5, Dnajc15, Zc3h8, Polr1has, Wfdc3, Zbtb49, Ndufb6, Hps1, Tomm40, Trmt10a, Garin5a, Mtg2, Zfp41, Erp29, Uros, Psme4,
Tipin, Cog6, Abhd17a, Cacfd1, Fau, Cfap298, Nop2, Virma, Gm42791, Ncbp2, Tmem167, Prodh, Ipo11, Txnl4a, Ddrgk1, Dpp3, Vps13d, Xpo4, Dll4, Dnajc14, Zfp560, Mrpl53, Smtn, Rmnd5b, Timm9,
B4gat1, Gcat, Slc9b1, Rbbp4, Sir2l1, Rpl31, Zfp606, Nr1h2, Dgcr6, Metap1d, Pigf, Ints8, Ubxn7, Nop53, Atn1, Kdm3a, Srp14, Ift88, Trpm8, Akt1s1, Ap5m1, Fn3krp, Dennd10, Actr6, Usp39,
Kat6a, Mapk1ip1, Eif3k, Mis12, Psmd1, Chchd5, Atp5pd, Dcaf10, Atp9b, Zfp661, Adck2, Pgm3, Gm27021, Vps35, Ppp2ca, Anapc7, Ttc14, Dpm3, Bbs10, Rfc2, Sumf1, Rps14, Mkrn3, Poc5, Eif1ad,
Timm10, Hars2, Dnajc25, Rffl, Gm42878, Kif5c, Sgta, Sde2, Gm27029, Ppp2r2d, Kansl1, Twf1, Cox15, Fam53c, Pdik1l, Nhlrc2, Cirsr, G0s2, Vipas39, Zfp935, Ninl, Tmx2, Hectd2, Smim8, Crebzf,
Rps3a1, Qng1, Dnaaf4, Dph3, Aars2, Tyw3, Rsrc1, Abhd14b, Ndufa12, Tmed4, Ccdc57, Parp16, Dnm1l, Ift52, Fancl, Gmppa, Kctd9, Apip, Emc7, Calr3, Pde7a, Poli, Dph2, Pex13, Becn1,
Angel2, Fbf1, Alg11, Zfyve26, Ppp1r12a, Prkab1, Psmc6, Scg3, Rpp14, Herpud1, Fam162a, Fnbp4, Ccdc90b, Bnip2, Rpia, Dnase1l1, Ptcd2, Rpp38, Tmf1, Rptor, Zfp324, Stk16, Asxl2, Sf3a3, Kdf1,
Zfp276, Mars2, Mtres1, Eme1, Pemt, Palb2, Slc39a3, Man1b1, Senp1, Etfbkmt, Rrp7a, Espl1, Rabep1, Yy2, Rrm1, Zfp142, Sarm1, Ppp3r1, Smap2, Ndufb7, Etl4, Snx32, Zwilch, Taf7, Snrnp27,
Whr1, Kmt2a, Tubgcp6, Phf3, Rrp36, Nap1l4, Stx18, Trpm7, Ppp1r3b, Gtpbp4, Rpl13, Ranbp2, Aqr, St7l, N4bp2l2, Lrp8, Rnps1, Cacnb4, Josd1, Wdr93, Bid, Phykpl, Myo15b, Mcrip1, Dhx16,
Rc3h2, Pspc1, Taf12, Fdxr, Calm1, Tmc6, Rab21, Gm26965, Med28, Cdc27, Elp4, Dpy19l4, Wdr70, Atp6v0e, Dnai2, Mtpn, Arl14ep, Rabl6, Nelfb, Cfap61, Sptlc1, Ddx1, Zfp598, Utp14a, Slc30a7,
Ccdc17, Scpep1, Shq1, Trip11, Oasl1, Psmg3, Asnsd1, Adamts6, Inip, Lyrm4, Smarcc2, Vps11, Cnot7, Zbtb17, Chmp1a, 1700028K03Rik, Mak16, Eftud2, Aspm, Morf4l2, Snrnp25, Gtf2b, Wasf1, Znrf3, Zfp707,
Snapc1, Fan1, Cpsf2, Nob1, Rab12, Sh3yl1, Zcchc4, Tfam, Fbxw5, Nup93, Cep250, Rnf227, Supt16, Zfp612, Mettl25, Safb2, Zbtb48, Pts, Tmem208, Lrrc57, Rps9, Dhx36, Gapvd1, Tsr1, Srbd1,
Wbp11, Mrpl13, Dvl2, Dguok, Rabep2, Osbpl1a, Ylpm1, Mtx1, Mrps9, Nudcd2, Eaf1, Hk1, Dcaf8, Entpd1, Ddx19a, Mgme1, Glb1, Vps13b, Tctn3, Ccnyl1, Atp6v1e1, Heatr3, Zfp386, AA474408, Rnf113a1,
Snx1, Nup133, Ovca2, Nle1, Rps15, Ostc, Rmc1, Acbd3, Nup155, Txndc15, Ndufs4, Chchd1, Iba57, Psma8, Mdn1, Cc2d1b, Spata33, Bag4, Cdk10, Zbtb40, Naglu, Arf6, Ubxn2b, Slc33a1, 1700018B08Rik,
Zfp286, Snrnp70, Rnf135, Brme1, Ift38, Zfp113, Jpt2, Mlec, Harbi1, Trnt1, Rps29, Pbdc1, Uba2, Rpl15, Rps6kb2, Snrpd1, Stard5, Isca1, Tnrc6c, Lmbr1, Pcbp2, Parpbp, Ints5, Thap4, Kif3b,
Prpf6, Zfp457, Anapc13, Meaf6, Tmem242, Tmem147, Csnk1g1, Krtcap3, Lsm10, Btbd6, Mrps21, Cdc123, Phkg2, Snx17, Jade1, Bmyc, Coa6, Dux, Mars1, Mkrn2, Tars2, Dis3l, Eif1, Synrg, Arl6ip4,
Klf10, Dnttip1, Usp38, Vps72, Dusp15, Nedd1, Slirp, Septin2, Gps2, Dhx32, Lsm8, Plekhg2, Rrp15, Psmc3, Txndc17, Stt3b, Atosa, Itsn1, Rpl39l, Neu3, Tdrd3, Clcn7, Ddx39a, Tsfm, Cmc2,
Utp25, Ece2, Patl2, Atg14, Cks1b, Immp1l, Zkscan17, Pomp, Parp12, Tmem70, Wwp1, Serinc4, Polr2a, Ltbr, Tpx2, Ranbp6, Atad5, Snrpd2, Aggf1, Ublcp1, Zfp998, Hnrnph2, Clpp, Atp5po, Rnf40,
Gpr107, Dnajb6, Sae1, Zfp316, Zzz3, Donson, Slu7, Gm3604, Dnajc13, Copa, Kifc5b, Nsun2, Ciao1, Slc10a3, Thoc3, Ctbp1, Usp28, C730034F03Rik, Uqcrb, Gk5, Pom121, Moap1, Mthfsd, Slc71a2, Mrps14,
Rce1, Dnajc2, Nrdc, Psmd3, Npdc1, Exoc5, Rmi1, Zfp605, Wdr48, Ankrd40, Pygo2, Slc37a4, Zcchc7, Heatr5a, Ccdc43, Cipc, Elac2, Atp5pb, Mrps33, Ap1b1, Mprip, Ap3s2, Cdc40, Dcaf13, Slx1b,
Cenph, Tas1r1, Ilrun, Brcc3, Abcc5, Gpatch11, Dync2h1, Dclre1b, Uba52, Aurka, Wdr25, Nup107, Arfgef3, Lrrc59, Ccnf, Ap4b1, Kmt5b, Eef1b2, Adprh, Sf3b3, Taf1b, Utp23, Ccdc88a, Pitrm1, Syngr4,
Emc3, Atpaf2, Bop1, Taf5, Mrps23, Icmt, Mettl17, Bpgm, Dnhd1, Alkbh7, Acp1, Irgq, Ntan1, Mrpl32, A830005F24Rik, Ascc3, Dnajc9, Zkscan1, Edc3, Ankzf1, Uchl5, Dpcd, Cox5a, Srpk1, Fkbpl,
Spdye4a, Gpatch8, Saxo2, 2310061I04Rik, Mtpap, Rbm12b2, Mrpl19, Gm21411, Dr1, Zfp850, Ndufa2, Hormad1, Map3k11, Zfp787, Glod4, Cnbd2, Micos10, Srsf7, Pin4, Spata2, Ccdc124, Timm10b, Ttc39d, Alg1, Atp5f1d,
Ufd1, Fbxw10, Rprd1b, Smg8, Frg2f1, Nlgn2, Ints4, Blcap, Mrrf, Rpp30, Snu13, Slx4ip, Anapc2, Map10, Pigq, Ctnna3, Lrrc49, Pex3, Cstf2t, Zfp87, Mpzl3, Rpl9, Pign, Zfp511, Mrpl58,
Etfdh, Banp, Calr, Lrrc46, H3-3a, Trmt61a, Sharpin, Enpp4, Zfp101, Agpat5, Stxbp2, Bag6, Extl2, Nr1h3, Cage1, Lyset, Nubp2, Dpagt1, Duxf4, Zc3h6, Poldip3, Cops2, Ccdc134, Cdk5rap1, Pick1,
Cmtr2, Abhd14a, Iws1, Smpd4, Npm1, Slc25a38, Maneal, Rps19bp1, Nudt1, Smarce1, Rmnd1, Hsf2, Eapp, Ca14, Zfp974, Gtf2h5, Cope, Trmt1, Ykt6, Ddx20, Ipo4, Def6, U2surp, Zfp729a, Foxred2,
Nsl1, Srsf11, Fam219b, Rras2, Parg, Sgo1, Akip1, Rrp1, Timm44, Hax1, Abcf1, Alg10, Ivd, Cul4a, Zfp61, Mrtfb, Cenpl, Ercc3, Syt14, Tox4, Zfp68, Smarcd2, Atpsckmt, Zfp563, Grwd1,
Brca1, Aarsd1, Ddx51, Trmt5, Ccng2, Atad3a, Rnf44, Commd9, Arid4b, Sprtn, Senp5, Ggact, Park7, Ccdc126, Parp2, Ahcyl2, Dtd2, Trdmt1, Dctn5, Hycc2, Nme2, Urm1, Gtse1, Pias4, Ywhaq,
Polh, Fndc3a, Tgs1, Plekhg4, Zfp7, Tmem101, Commd8, Mms19, Klhdc2, Morc2b, Cmtr1, AI987944, Gpc2, Atox1, Kdm5b, Fbxw11, Cwc27, Kdm5a, Ccdc51, Spdye4b, Zfp182, Dtwd1, Csgalnact2, Rhbdd1, Tmem183a,
Mdh1b, Enox2, Scrn3, Lmtk2, Coa5, Cops4, Lrrc47, Bdp1, Nicn1, Adnp, Twnk, Ube3c, Emg1, Tomm20, Emc6, Ppp6r1, Cdk7, Zfp202, Tepsin, Gins3, Slc35e1, Vwa8, Gtf3c3, Mrpl33, Zfp960,
Tomm70a, Capza1, Ube4a, Taf5l, Rbm18, Braf, Cwf19l2, Tbck, Thumpd1, Tusc3, Cabin1, Gla, Aasdh, Atxn7l3, Elp5, Fyttd1, Hdac4, Sec61b, Pcnx3, Tpp2, Pogz, Atp12a, Tmem143, Atp1b2, Vmac,
Gtf3a, Xrcc5, Eif3e, Ankrd46, Mrpl41, Vta1, Mpg, Rpl8, Tomm7, Ddi2, Rnf8, Qtrt2, Ube2v2, Dpp8, Trp53rkb, Fis1, Gin1, Trmt2a, Clns1a, Ndufa11, Stk10, Erap1, Ak9, Gpr19, Mettl6,
Dcaf17, Zranb2, Srek1ip1, Swt1, Syce1, Trappc8, Mlh1, Nsmce4a, Hs2st1, Rad9b, Rbm22, Psmd2, Faim, Otub2, Gmppb, Taf1, Psmb3, Pxmp2, Rnf4, Eci1, Naa38, Eif3f, Cep128, Maea, Dmap1,
Nfx1, Mrpl2, Rpl18, Spcs2, Pde4dip, Qtrt1, Prpf19, Dnajc16, Asb1, Nras, Pgghg, Crkl, Ints3, Ireb2, Abcd4, Sorbs2, Eif3m, Git2, Helq, Cdc50a, Cenpk, Ccdc91, Flywch1, Tjp1, Ier5,
Hspa5, Anapc5, Etfb, Llph, Nopchap1, Plekhd1, Crls1, Alkbh1, Zfp143, Sphk2, Timm21, Ric3, Snapc5, Snhg16, Znrd2, Lsm7, Ptpn11, Pcm1, D3Ertd751e, Brox, Acad8, Tomm6, Gm2381, Gmeb2, Rab7,
Pik3c3, Metap2, Klf11, Hoxa4, Ndufs5, Hsd17b4, Sirt1, Zdhhc7, Gtf3c5, Ndufa10, Shld1, Snrpa, Lmf2, Pla2g12a, Tasp1, Trpm1, Srsf3, Ddhd2, Phf12, Morn2, Dld, Lamtor4, Aurkaip1, Snapc2, Adar,
Myo5a, Cul3, Dctn4, Atp6v0a2, Sec24a, Cdc7, Gpam, Ppan, Chordc1, Entr1, Mcee, Psma4, Sirt6, Asic3, Mrpl28, Wrnip1, Sart3, Epm2aip1, Atp6v1h, Abcf3, Zscan25, Rad54l, Dus1l, Xpot, Psmc2,
Elac1, Rnmt, Rassf1, Lipt1, Cox14, Rbm34, Ppm1f, Rexo4, Ccdc174, Amz1, Nampt, Gm10719, Naa60, Atg2a, Dnlz, Cspp1, Ulk4, Smim7, Tpt1, Pola2, Gas2l1, Cand1, Prdm2, Cog7, Use1,
Ciao2b, Tubgcp2, Slc43a2, Get1, Pomt1, Pole4, Ythdf1, Zfp384, Arhgap1, Coq3, Slc38a12, Bod1l, Rnf41, Sgf29, Kif15, Nipal2, Alms1, Nup153, Bub1, Rbm8a, Armc7, Rpl34, Arid4a, Tmbim4, Ndufaf8,
Dohh, Acad12, Hmgb1, Sbds, Gpr137, Fbrsl1, Dnaaf19, Ino80b, Siral2, Polq, Tmem144, Socs7, Bcl10, Ighmbp2, Hbs1l, Hsd17b12, C8g, Lmbrd1, Mad1l1, Dhx38, Tm9sf1, Rpl17, Pdpr, Fam161b, Fdx2,
Cpm, Nars1, Mettl16, Ndor1, Pmpca, Pwp1, Mrpl10, P4ha2, Tamm41, Itpa, Nup188, Nup205, Zmat5, Hacd2, Trmu, Entpd7, Pcyox1, Tmem161a, Nat9, Tada3, Ptpn21, Fahd2a, Ttc4, Sike1, Gpkow,
Zbtb38, Mvd, Vps50, Zfp24, Surf2, Syn3, Atg2b, Cfdp1, Fdxacb1, Nbas, Tmed10, Cdk4, Sirt3, Nup85, Gpr155, Irf1, Aldh6a1, Ercc1, Nub1, Atp6v1c1, Cep104, Prelid3b, Immt, Nutf2, Rsl1d1,
Mesd, Ggnbp1, Grpel2, Retreg2, Ap2a2, Rpl24, Slbp, Cnih4, Med26, Washc1, Emc4, Ubtd1, Pdcd5, Herc1, Dlc1, Eif2b3, Eif2b1, Gnpat, Pold1, Scp2, Nelfcd, Cdnf, Dusp11, Chpf2, Dyrk1b,
Pdcd6ip, Ndufa9, Trip6, Sumo1, Cwf19l1, Creld2, Gm10717, Dnajc5, Copb2, Miga1, Prorsd1, Mettl8, Aida, Acp6, Adck1, Mtrr, Coq2, Cog8, Tyms, Ndufa6, Ssb, Rpl38, Dad1, Hinfp, Xrcc2,
Ap1ar, Ccs, Myo1c, Wdr90, Zfp580, Urb2, Sgsm3, Top3a, Wasl, Atg16l1, Supt3, Rnf220, Prkacb, Wdfy1, Ncstn, Tpd52l2, Kptn, Czib, Setd3, Alg3, Bcl2l13, Cnpy3, H4c1, Adat1, Pdcl2,
Zfp940, Gm10715, Sdhc, Cct3, Rab5if, Zfp11, Hnrnpa1, Atg7, Zfp512, Nmnat1, Yars1, Spag7, Coasy, Gprasp1, Gtf2f2, Taf1a, Zfp788, Tbl3, Odr4, Ttc33, Rbm19, Pkn2, Rps16, Cpd, Uqcr10,
Mcm3ap, Zfp959, Wbp2, Timmdc1, Slc35b1, Zfp748, Actr3, Ubap2l, Zfp106, Clasp1, Zscan26, 3110001I22Rik, Ufsp2, Arl13b, Eny2, Alg9, Lsm4, Tcea1, Trrap, Cenpa, Gm44503, Yju2b, Nek11, Cdk5rap3, Mmab,
Polr3k, Zfand2a, Tex14, Pard6a, Med13, Rpl32, Acsf3, Spag4, Eme2, Ddx50, Rtel1, Nfe2l1, Lrrc28, Zfp956, Washc4, Dnaaf10, Ado, Dph5, Hsp90b1, Upf1, Aptx, Zcchc10, Rab22a, Fam178b, Meiosin,
Lcmt2, M6pr, Npl, Lonp1, Asb7, Fastkd3, Spopl, Tlcd3a, Mtif3, Ino80d, Tstd2, Acin1, Polr3a, Dhdds, Atxn7l3b, Psma1, Tceanc2, Strada, Fam50a, Dennd6b, Sar1a, Szt2, Ndufv1, Dync1i2, Mkks,
Plaa, Anks3, Pgp, Klhl7, Cep152, Exoc7, Tmem11, Snrnp40, Mief1, Elavl2, Mrpl1, Zfp13, Tmem127, Crb1, Sgo2, Rsl24d1, Dis3, Lrriq3, Xpnpep3, Osbpl8, Arf3, Dimt1, Asb8, Rps11, Tyw5,
Mccc1, Zdhhc21, Pold3, Tent2, Clpb, Gm20390, Secisbp2, Terb2, Armh3, Orc1, Gtf2h2, Spr, Taco1, Mia3, Nkapd1, Hypk, Rwdd4a, Gtf2e2, Yars2, Atf2, Cox6c, Emid1, Naa15, Fbxw8, Gm28047,
Cyb5rl, Mrps22, Lsm1, Atad2, Ppp4r3a, Prpf3, A730061H03Rik, Exo5, Dnajc12, Trim30b, Sh3gl1, Osbpl9, Zfp94, Serp1, Snx19, Megf8, Acyp1, Aste1, Srp68, Ctsa, Nckipsd, Dido1, Fam135a, Atp7b, Hps6,
Zfyve19, Pop4, Galr3, Fem1a, Nudc, Ddost, Cfap210, Cybc1, Med18, Arhgap11a, Ghdc, Mob1a, Erg28, Tnrc6b, Cyb5r1, Wdr59, Mepce, Mob1b, Rnf32, Jmjd4, Phtf2, Naa11, Tex261, Mipep, Zfp715,
Rpap2, Dele1, Amz2, Psmd14, Traf7, Prdm1, Mdm4, Wars2, Arhgef1, Brat1, Atp5mc3, Nabp2, Ccdc12, Ddx27, Ralgapb, Qpctl, Ube2l3, Heca, Rbm25, Polr2j, Stoml1, Ppp6c, Tor1aip2, Acad11, Polr2h,
Gm21981, Trmt6, Dclre1a, Ier3ip1, Vps37a, Slc9a1, Zfp65, Trub2, Zfp81, Cdca2, Ybx2, Zfp512b, Napg, Wdr77, Cycs, Zfp846, Serhl, Plin3, Taf1c, Ganc, Ndufs8, Preb, Ank1, Cttn, Pinx1,
Nadk, Cdc42se2, Scfd1, Armc9, Aaas, Tk2, Ccl25, Bcl2l2, Tmem116, Clcn6, Ybx1, Gm16253, Ghitm, Gm17535, Ifnar1, Cep41, Igf2r, Vps18, Vps29, Pigk, Ccdc73, Spice1, Ptges2, Gpatch2, Sepsecs,
Htra2, Nop16, Rfesd, Ndufv3, Stk11, Ppwd1, Malsu1, Nnt, Kif24, Gm26938, Farsb, Tollip, Mad2l1bp, Tmem39a, Psmg2, Mrpl27, Ap2m1, Ppia, Add1, Kash5, Thg1l, Rtca, 1810024B03Rik, Setd1a, Kyat3,
Stil, Trit1, Spg11, Eif5a2, Gm11168, Rock2, Ube2j2, Utp3, Polr1a, Nudt2, Cln8, Wdr4, Rpl41, Sppl2b, Tmem167b, Nphp1, Mrpl48, Eral1, Smpd3, Snx15, Cramp1, Atf6, Cript, Hmgxb3, Vma21,
Zfp235, Lrrc27, Gnas, Kif6, Ttc39c, Rnf146, Tmem9b, Idh3g, Arid5a, Saraf, Jmjd6, Rpl5, Mybbp1a, Rps27l, Dus2, Coq7, Sclt1, Ercc8, Ptpn1, Prxl2a, Dapk3, Ltn1, Fbxo48, Zfp668, Rbm43,
Ccdc172, Mtor, Ppp1r37, Sptan1, A130057D12Rik, Rangap1, Atp11a, Atpaf1, Exosc10, Bola2, Ccdc15, Ccdc59, Mrps11, Elp1, Cnot8, Adrm1, Zscan12, Zdhhc6, Slc35a1, Tax1bp1, Ubb, Eif6, Map4k1, Atf6b, Ccdc181,
Sar1b, Tsn, Zscan22, Zng1, Aifm1, Ppp1r36dn, Kifap3, Wdr74, Dusp12, Mzt2, Ube2z, Ttc9c, Hexa, Zfat, Ramac, Tfip11, Dcaf4, Eprs1, Rapgef6, Ccdc40, Ccdc157, Neurl2, Cfap52, Mtus2, Dnmt1,
Fig4, Zfp105, Zfp426, Mtmr4, Ccdc9, Usp42, Sirt7, Acadsb, Dph1, Ddx49, Fra10ac1, Ccz1, Gm20503, Foxk1, Akr1e1, Zfp871, Rnf149, Xrcc6, Rarb, Ccdc86, Large2, Pum3, Dock4, Bbs5, Zcchc17,
Mcl1, Egln2, Arb2a, Gm9958, Tgfbrap1, Edem2, Ccnt2, Zfp593, Pcbp4, Eif4e2, Rpn1, Nanp, Slc31a1, Cfap44, Exosc7, Ppib, Prr23a2, Rtf2, Eef1akmt4, Mrpl3, Abhd18, Acox3, Amdhd2, Idh3b, Frs3,
Nabp1, Golga2, Surf6, Ginm1, Itgb3bp, Tcf4, Tmem209, Arfgap1, Mtarc2, Ndufa7, Snap47, Wdr37, Wwox, Mrps27, Farsa, Fkbp15, Mcph1, Gpaa1, D8Ertd738e, Nme1, Capn10, Lyplal1, Tzmp1, Echdc1, Arl6ip6,
P4hb, Adprs, Trappc2l, Mettl22, Parp11, Cop1, Sptlc2, Eif2ak1, Skic2, Slc25a26, Hspd1, Haus6, Ccnh, Tom1l2, Stk31, Gins4, Pphln1, Calm2, Ndufa5, Cyb561a3, Cox16, Rad9a, Rbm12b1, Rpl23, Wrap53,
Eif1b, Prkag1, Ddx31, Cab39l, Usp40, Birc6, Aff4, Kif11, Med30, Etv3, Elf1, Dph7, Pdap1, Ccdc89, Tubd1, Snf8, Mtmr7, Lrrc45, Taf11, Txnl1, Med8, Traip, Trappc14, Rabggtb, Uqcc1,
Golga1, Cd3e, Dzank1, Fastk, Abhd10, Crem, Mybl2, Cenpw, Cd2ap, Ppip5k2, Usp11, Atp13a1, Hmgcl, Nbea, Cyct, Yae1d1, Med15, Srsf2, Acot13, Stat3, Denr, Pmm2, Opa1, Smim17, Scyl3,
Ankrd24, Ubac2, Tmem60, Faap24, Gfm1, Nsa2, Trip4, Copb1, Pomgnt1, Dnaja3, Top2a, Ankrd12, Zfp146, Ift140, Zfp865, Maml1, Lamb3, Zfp882, Ftsj1, Gpatch4, Sigirr, Dhrs1, Mtdh, Ogg1, Magoh
